Organism: Homo sapiens
Source: miEAA, GO Annotations indirect mature (part 2 of 2)

microRNAs, continued:
hsa-miR-4727-5p, hsa-miR-4728-3p, hsa-miR-4728-5p, hsa-miR-4729, hsa-miR-4730, hsa-miR-4731-3p, hsa-miR-4731-5p, hsa-miR-4732-3p, hsa-miR-4732-5p, hsa-miR-4733-3p, hsa-miR-4733-5p, hsa-miR-4734, hsa-miR-4735-3p, hsa-miR-4735-5p, hsa-miR-4736, hsa-miR-4737, hsa-miR-4738-3p, hsa-miR-4738-5p, hsa-miR-4739, hsa-miR-4740-3p, hsa-miR-4740-5p, hsa-miR-4741, hsa-miR-4742-3p, hsa-miR-4742-5p, hsa-miR-4743-3p,
hsa-miR-4743-5p, hsa-miR-4744, hsa-miR-4745-3p, hsa-miR-4745-5p, hsa-miR-4746-3p, hsa-miR-4746-5p, hsa-miR-4747-3p, hsa-miR-4747-5p, hsa-miR-4748, hsa-miR-4749-3p, hsa-miR-4749-5p, hsa-miR-4750-3p, hsa-miR-4750-5p, hsa-miR-4751, hsa-miR-4752, hsa-miR-4753-3p, hsa-miR-4753-5p, hsa-miR-4754, hsa-miR-4755-3p, hsa-miR-4755-5p, hsa-miR-4756-3p, hsa-miR-4756-5p, hsa-miR-4757-3p, hsa-miR-4757-5p, hsa-miR-4758-3p,
hsa-miR-4758-5p, hsa-miR-4759, hsa-miR-4760-3p, hsa-miR-4760-5p, hsa-miR-4761-3p, hsa-miR-4761-5p, hsa-miR-4762-3p, hsa-miR-4762-5p, hsa-miR-4763-3p, hsa-miR-4763-5p, hsa-miR-4764-3p, hsa-miR-4764-5p, hsa-miR-4765, hsa-miR-4766-3p, hsa-miR-4766-5p, hsa-miR-4767, hsa-miR-4768-3p, hsa-miR-4768-5p, hsa-miR-4769-3p, hsa-miR-4769-5p, hsa-miR-4770, hsa-miR-4771, hsa-miR-4772-3p, hsa-miR-4772-5p, hsa-miR-4773,
hsa-miR-4774-3p, hsa-miR-4774-5p, hsa-miR-4775, hsa-miR-4776-3p, hsa-miR-4776-5p, hsa-miR-4777-3p, hsa-miR-4777-5p, hsa-miR-4778-3p, hsa-miR-4778-5p, hsa-miR-4779, hsa-miR-4780, hsa-miR-4781-3p, hsa-miR-4781-5p, hsa-miR-4782-3p, hsa-miR-4782-5p, hsa-miR-4783-3p, hsa-miR-4783-5p, hsa-miR-4784, hsa-miR-4785, hsa-miR-4786-3p, hsa-miR-4786-5p, hsa-miR-4787-3p, hsa-miR-4787-5p, hsa-miR-4788, hsa-miR-4789-3p,
hsa-miR-4789-5p, hsa-miR-4790-3p, hsa-miR-4790-5p, hsa-miR-4791, hsa-miR-4793-3p, hsa-miR-4793-5p, hsa-miR-4794, hsa-miR-4795-3p, hsa-miR-4795-5p, hsa-miR-4796-3p, hsa-miR-4796-5p, hsa-miR-4797-3p, hsa-miR-4797-5p, hsa-miR-4798-3p, hsa-miR-4798-5p, hsa-miR-4799-3p, hsa-miR-4799-5p, hsa-miR-4800-3p, hsa-miR-4800-5p, hsa-miR-4801, hsa-miR-4802-3p, hsa-miR-4802-5p, hsa-miR-4803, hsa-miR-4804-3p, hsa-miR-4804-5p,
hsa-miR-483-3p, hsa-miR-483-5p, hsa-miR-484, hsa-miR-485-3p, hsa-miR-485-5p, hsa-miR-486-3p, hsa-miR-486-5p, hsa-miR-487a-3p, hsa-miR-487a-5p, hsa-miR-487b-3p, hsa-miR-487b-5p, hsa-miR-488-3p, hsa-miR-488-5p, hsa-miR-489-3p, hsa-miR-490-3p, hsa-miR-490-5p, hsa-miR-491-3p, hsa-miR-491-5p, hsa-miR-492, hsa-miR-493-3p, hsa-miR-493-5p, hsa-miR-494-3p, hsa-miR-494-5p, hsa-miR-495-3p, hsa-miR-495-5p,
hsa-miR-496, hsa-miR-497-3p, hsa-miR-497-5p, hsa-miR-498-5p, hsa-miR-4999-3p, hsa-miR-4999-5p, hsa-miR-499a-3p, hsa-miR-499a-5p, hsa-miR-499b-3p, hsa-miR-499b-5p, hsa-miR-5000-3p, hsa-miR-5000-5p, hsa-miR-5001-3p, hsa-miR-5001-5p, hsa-miR-5002-3p, hsa-miR-5002-5p, hsa-miR-5003-3p, hsa-miR-5003-5p, hsa-miR-5004-3p, hsa-miR-5004-5p, hsa-miR-5006-3p, hsa-miR-5006-5p, hsa-miR-5007-3p, hsa-miR-5007-5p, hsa-miR-5008-3p,
hsa-miR-5008-5p, hsa-miR-5009-3p, hsa-miR-5009-5p, hsa-miR-500a-3p, hsa-miR-500a-5p, hsa-miR-500b-3p, hsa-miR-500b-5p, hsa-miR-501-3p, hsa-miR-501-5p, hsa-miR-5010-3p, hsa-miR-5010-5p, hsa-miR-5011-3p, hsa-miR-5011-5p, hsa-miR-502-3p, hsa-miR-502-5p, hsa-miR-503-3p, hsa-miR-503-5p, hsa-miR-504-3p, hsa-miR-504-5p, hsa-miR-5047, hsa-miR-505-3p, hsa-miR-505-5p, hsa-miR-506-3p, hsa-miR-506-5p, hsa-miR-507,
hsa-miR-508-3p, hsa-miR-508-5p, hsa-miR-5087, hsa-miR-5088-3p, hsa-miR-5088-5p, hsa-miR-5089-3p, hsa-miR-5089-5p, hsa-miR-509-3-5p, hsa-miR-509-3p, hsa-miR-509-5p, hsa-miR-5090, hsa-miR-5091, hsa-miR-5092, hsa-miR-5093, hsa-miR-5094, hsa-miR-510-3p, hsa-miR-510-5p, hsa-miR-5100, hsa-miR-511-3p, hsa-miR-511-5p, hsa-miR-512-3p, hsa-miR-512-5p, hsa-miR-513a-3p, hsa-miR-513a-5p, hsa-miR-513b-3p,
hsa-miR-513b-5p, hsa-miR-513c-3p, hsa-miR-513c-5p, hsa-miR-514a-3p, hsa-miR-514a-5p, hsa-miR-514b-3p, hsa-miR-514b-5p, hsa-miR-515-3p, hsa-miR-515-5p, hsa-miR-516a-3p, hsa-miR-516a-5p, hsa-miR-516b-3p, hsa-miR-516b-5p, hsa-miR-517-5p, hsa-miR-517a-3p, hsa-miR-517b-3p, hsa-miR-517c-3p, hsa-miR-5186, hsa-miR-5187-3p, hsa-miR-5187-5p, hsa-miR-5188, hsa-miR-5189-3p, hsa-miR-5189-5p, hsa-miR-518a-3p, hsa-miR-518a-5p,
hsa-miR-518b, hsa-miR-518c-3p, hsa-miR-518c-5p, hsa-miR-518d-3p, hsa-miR-518d-5p, hsa-miR-518e-3p, hsa-miR-518e-5p, hsa-miR-518f-3p, hsa-miR-518f-5p, hsa-miR-5190, hsa-miR-5191, hsa-miR-5192, hsa-miR-5193, hsa-miR-5194, hsa-miR-5195-3p, hsa-miR-5195-5p, hsa-miR-5196-3p, hsa-miR-5196-5p, hsa-miR-5197-3p, hsa-miR-5197-5p, hsa-miR-519a-3p, hsa-miR-519a-5p, hsa-miR-519b-3p, hsa-miR-519b-5p, hsa-miR-519c-3p,
hsa-miR-519c-5p, hsa-miR-519d-3p, hsa-miR-519d-5p, hsa-miR-519e-3p, hsa-miR-519e-5p, hsa-miR-520a-3p, hsa-miR-520a-5p, hsa-miR-520b-3p, hsa-miR-520c-3p, hsa-miR-520c-5p, hsa-miR-520d-3p, hsa-miR-520d-5p, hsa-miR-520e-3p, hsa-miR-520f-3p, hsa-miR-520f-5p, hsa-miR-520g-3p, hsa-miR-520g-5p, hsa-miR-520h, hsa-miR-521, hsa-miR-522-3p, hsa-miR-522-5p, hsa-miR-523-5p, hsa-miR-524-3p, hsa-miR-524-5p, hsa-miR-525-3p,
hsa-miR-525-5p, hsa-miR-526a-5p, hsa-miR-526b-3p, hsa-miR-526b-5p, hsa-miR-527, hsa-miR-532-3p, hsa-miR-532-5p, hsa-miR-539-3p, hsa-miR-539-5p, hsa-miR-541-3p, hsa-miR-541-5p, hsa-miR-542-3p, hsa-miR-542-5p, hsa-miR-543, hsa-miR-544a, hsa-miR-544b, hsa-miR-545-3p, hsa-miR-545-5p, hsa-miR-548a-3p, hsa-miR-548a-5p, hsa-miR-548aa, hsa-miR-548ab, hsa-miR-548ac, hsa-miR-548ad-3p, hsa-miR-548ad-5p,
hsa-miR-548ae-3p, hsa-miR-548ae-5p, hsa-miR-548ag, hsa-miR-548ah-3p, hsa-miR-548ah-5p, hsa-miR-548ai, hsa-miR-548aj-3p, hsa-miR-548aj-5p, hsa-miR-548ak, hsa-miR-548al, hsa-miR-548am-3p, hsa-miR-548am-5p, hsa-miR-548an, hsa-miR-548ao-3p, hsa-miR-548ao-5p, hsa-miR-548ap-3p, hsa-miR-548ap-5p, hsa-miR-548aq-3p, hsa-miR-548aq-5p, hsa-miR-548ar-3p, hsa-miR-548ar-5p, hsa-miR-548as-3p, hsa-miR-548as-5p, hsa-miR-548at-3p, hsa-miR-548at-5p,
hsa-miR-548au-3p, hsa-miR-548au-5p, hsa-miR-548av-3p, hsa-miR-548av-5p, hsa-miR-548aw, hsa-miR-548ax, hsa-miR-548ay-3p, hsa-miR-548ay-5p, hsa-miR-548az-3p, hsa-miR-548az-5p, hsa-miR-548b-3p, hsa-miR-548b-5p, hsa-miR-548ba, hsa-miR-548bb-3p, hsa-miR-548bb-5p, hsa-miR-548c-3p, hsa-miR-548c-5p, hsa-miR-548d-3p, hsa-miR-548d-5p, hsa-miR-548e-3p, hsa-miR-548e-5p, hsa-miR-548f-3p, hsa-miR-548f-5p, hsa-miR-548g-3p, hsa-miR-548g-5p,
hsa-miR-548h-3p, hsa-miR-548h-5p, hsa-miR-548i, hsa-miR-548j-3p, hsa-miR-548j-5p, hsa-miR-548k, hsa-miR-548l, hsa-miR-548m, hsa-miR-548n, hsa-miR-548o-3p, hsa-miR-548o-5p, hsa-miR-548p, hsa-miR-548q, hsa-miR-548s, hsa-miR-548t-3p, hsa-miR-548t-5p, hsa-miR-548u, hsa-miR-548v, hsa-miR-548w, hsa-miR-548x-3p, hsa-miR-548x-5p, hsa-miR-548y, hsa-miR-548z, hsa-miR-549a-3p, hsa-miR-550a-3-5p,
hsa-miR-550a-3p, hsa-miR-550a-5p, hsa-miR-550b-2-5p, hsa-miR-550b-3p, hsa-miR-551a, hsa-miR-551b-3p, hsa-miR-551b-5p, hsa-miR-552-3p, hsa-miR-552-5p, hsa-miR-553, hsa-miR-554, hsa-miR-555, hsa-miR-556-3p, hsa-miR-556-5p, hsa-miR-557, hsa-miR-5571-3p, hsa-miR-5571-5p, hsa-miR-5572, hsa-miR-5579-3p, hsa-miR-5579-5p, hsa-miR-558, hsa-miR-5580-3p, hsa-miR-5580-5p, hsa-miR-5581-3p, hsa-miR-5581-5p,
hsa-miR-5582-3p, hsa-miR-5582-5p, hsa-miR-5583-3p, hsa-miR-5583-5p, hsa-miR-5584-3p, hsa-miR-5584-5p, hsa-miR-5585-3p, hsa-miR-5585-5p, hsa-miR-5586-3p, hsa-miR-5586-5p, hsa-miR-5587-3p, hsa-miR-5587-5p, hsa-miR-5588-3p, hsa-miR-5588-5p, hsa-miR-5589-3p, hsa-miR-5589-5p, hsa-miR-559, hsa-miR-5590-3p, hsa-miR-5590-5p, hsa-miR-5591-3p, hsa-miR-5591-5p, hsa-miR-561-3p, hsa-miR-561-5p, hsa-miR-562, hsa-miR-563,
hsa-miR-564, hsa-miR-567, hsa-miR-568, hsa-miR-5680, hsa-miR-5681a, hsa-miR-5681b, hsa-miR-5682, hsa-miR-5683, hsa-miR-5684, hsa-miR-5685, hsa-miR-5687, hsa-miR-5688, hsa-miR-5689, hsa-miR-569, hsa-miR-5690, hsa-miR-5691, hsa-miR-5692a, hsa-miR-5692b, hsa-miR-5692c, hsa-miR-5693, hsa-miR-5694, hsa-miR-5695, hsa-miR-5696, hsa-miR-5697, hsa-miR-5698,
hsa-miR-5699-3p, hsa-miR-5699-5p, hsa-miR-570-3p, hsa-miR-570-5p, hsa-miR-5700, hsa-miR-5701, hsa-miR-5702, hsa-miR-5703, hsa-miR-5704, hsa-miR-5705, hsa-miR-5706, hsa-miR-5707, hsa-miR-5708, hsa-miR-571, hsa-miR-572, hsa-miR-573, hsa-miR-5739, hsa-miR-574-3p, hsa-miR-574-5p, hsa-miR-575, hsa-miR-576-3p, hsa-miR-576-5p, hsa-miR-577, hsa-miR-578, hsa-miR-5787,
hsa-miR-579-3p, hsa-miR-580-3p, hsa-miR-580-5p, hsa-miR-581, hsa-miR-582-3p, hsa-miR-582-5p, hsa-miR-583, hsa-miR-584-3p, hsa-miR-584-5p, hsa-miR-585-3p, hsa-miR-585-5p, hsa-miR-586, hsa-miR-587, hsa-miR-588, hsa-miR-589-3p, hsa-miR-589-5p, hsa-miR-590-3p, hsa-miR-590-5p, hsa-miR-591, hsa-miR-592, hsa-miR-593-3p, hsa-miR-593-5p, hsa-miR-595, hsa-miR-596, hsa-miR-597-3p,
hsa-miR-597-5p, hsa-miR-598-3p, hsa-miR-598-5p, hsa-miR-599, hsa-miR-600, hsa-miR-601, hsa-miR-602, hsa-miR-603, hsa-miR-604, hsa-miR-605-3p, hsa-miR-605-5p, hsa-miR-606, hsa-miR-6068, hsa-miR-6069, hsa-miR-607, hsa-miR-6070, hsa-miR-6071, hsa-miR-6072, hsa-miR-6073, hsa-miR-6074, hsa-miR-6075, hsa-miR-6076, hsa-miR-6077, hsa-miR-6078, hsa-miR-6079,
hsa-miR-608, hsa-miR-6080, hsa-miR-6081, hsa-miR-6082, hsa-miR-6083, hsa-miR-6084, hsa-miR-6085, hsa-miR-6086, hsa-miR-6088, hsa-miR-6089, hsa-miR-609, hsa-miR-6090, hsa-miR-610, hsa-miR-611, hsa-miR-612, hsa-miR-6124, hsa-miR-6125, hsa-miR-6126, hsa-miR-6127, hsa-miR-6128, hsa-miR-6129, hsa-miR-613, hsa-miR-6130, hsa-miR-6131, hsa-miR-6132,
hsa-miR-6133, hsa-miR-6134, hsa-miR-614, hsa-miR-615-3p, hsa-miR-615-5p, hsa-miR-616-3p, hsa-miR-616-5p, hsa-miR-6165, hsa-miR-617, hsa-miR-618, hsa-miR-619-3p, hsa-miR-619-5p, hsa-miR-620, hsa-miR-621, hsa-miR-622, hsa-miR-623, hsa-miR-624-3p, hsa-miR-624-5p, hsa-miR-625-3p, hsa-miR-625-5p, hsa-miR-626, hsa-miR-627-3p, hsa-miR-627-5p, hsa-miR-628-3p, hsa-miR-628-5p,
hsa-miR-629-3p, hsa-miR-629-5p, hsa-miR-630, hsa-miR-631, hsa-miR-632, hsa-miR-633, hsa-miR-634, hsa-miR-635, hsa-miR-636, hsa-miR-637, hsa-miR-638, hsa-miR-639, hsa-miR-640, hsa-miR-641, hsa-miR-642a-3p, hsa-miR-642a-5p, hsa-miR-642b-3p, hsa-miR-642b-5p, hsa-miR-643, hsa-miR-644a, hsa-miR-645, hsa-miR-646, hsa-miR-647, hsa-miR-648, hsa-miR-649,
hsa-miR-6499-3p, hsa-miR-6499-5p, hsa-miR-650, hsa-miR-6500-3p, hsa-miR-6500-5p, hsa-miR-6501-3p, hsa-miR-6501-5p, hsa-miR-6502-3p, hsa-miR-6502-5p, hsa-miR-6503-3p, hsa-miR-6503-5p, hsa-miR-6504-3p, hsa-miR-6504-5p, hsa-miR-6505-3p, hsa-miR-6505-5p, hsa-miR-6506-3p, hsa-miR-6506-5p, hsa-miR-6507-3p, hsa-miR-6507-5p, hsa-miR-6508-3p, hsa-miR-6508-5p, hsa-miR-6509-3p, hsa-miR-6509-5p, hsa-miR-651-3p, hsa-miR-651-5p,
hsa-miR-6510-3p, hsa-miR-6510-5p, hsa-miR-6511a-3p, hsa-miR-6511a-5p, hsa-miR-6511b-3p, hsa-miR-6511b-5p, hsa-miR-6512-3p, hsa-miR-6512-5p, hsa-miR-6513-3p, hsa-miR-6513-5p, hsa-miR-6514-3p, hsa-miR-6514-5p, hsa-miR-6515-3p, hsa-miR-6515-5p, hsa-miR-6516-3p, hsa-miR-6516-5p, hsa-miR-652-3p, hsa-miR-652-5p, hsa-miR-653-3p, hsa-miR-653-5p, hsa-miR-654-3p, hsa-miR-654-5p, hsa-miR-655-3p, hsa-miR-655-5p, hsa-miR-656-3p,
hsa-miR-656-5p, hsa-miR-657, hsa-miR-658, hsa-miR-659-3p, hsa-miR-659-5p, hsa-miR-660-3p, hsa-miR-660-5p, hsa-miR-661, hsa-miR-662, hsa-miR-663a, hsa-miR-663b, hsa-miR-664a-3p, hsa-miR-664a-5p, hsa-miR-664b-3p, hsa-miR-664b-5p, hsa-miR-665, hsa-miR-668-3p, hsa-miR-668-5p, hsa-miR-670-3p, hsa-miR-670-5p, hsa-miR-671-3p, hsa-miR-671-5p, hsa-miR-6715a-3p, hsa-miR-6715b-3p, hsa-miR-6715b-5p,
hsa-miR-6716-3p, hsa-miR-6716-5p, hsa-miR-6717-5p, hsa-miR-6718-5p, hsa-miR-6719-3p, hsa-miR-6720-3p, hsa-miR-6720-5p, hsa-miR-6721-5p, hsa-miR-6722-3p, hsa-miR-6722-5p, hsa-miR-6724-5p, hsa-miR-6726-3p, hsa-miR-6726-5p, hsa-miR-6727-3p, hsa-miR-6727-5p, hsa-miR-6728-3p, hsa-miR-6728-5p, hsa-miR-6729-3p, hsa-miR-6729-5p, hsa-miR-6730-3p, hsa-miR-6730-5p, hsa-miR-6731-3p, hsa-miR-6731-5p, hsa-miR-6732-3p, hsa-miR-6732-5p,
hsa-miR-6733-3p, hsa-miR-6733-5p, hsa-miR-6734-3p, hsa-miR-6734-5p, hsa-miR-6735-3p, hsa-miR-6735-5p, hsa-miR-6736-3p, hsa-miR-6736-5p, hsa-miR-6737-3p, hsa-miR-6737-5p, hsa-miR-6738-3p, hsa-miR-6738-5p, hsa-miR-6739-3p, hsa-miR-6739-5p, hsa-miR-6740-3p, hsa-miR-6740-5p, hsa-miR-6741-3p, hsa-miR-6741-5p, hsa-miR-6742-3p, hsa-miR-6742-5p, hsa-miR-6743-3p, hsa-miR-6743-5p, hsa-miR-6744-3p, hsa-miR-6744-5p, hsa-miR-6745,
hsa-miR-6746-3p, hsa-miR-6746-5p, hsa-miR-6747-3p, hsa-miR-6747-5p, hsa-miR-6748-3p, hsa-miR-6748-5p, hsa-miR-6749-3p, hsa-miR-6749-5p, hsa-miR-675-3p, hsa-miR-675-5p, hsa-miR-6750-3p, hsa-miR-6750-5p, hsa-miR-6751-3p, hsa-miR-6751-5p, hsa-miR-6752-3p, hsa-miR-6752-5p, hsa-miR-6753-3p, hsa-miR-6753-5p, hsa-miR-6754-3p, hsa-miR-6754-5p, hsa-miR-6755-3p, hsa-miR-6755-5p, hsa-miR-6756-3p, hsa-miR-6756-5p, hsa-miR-6757-3p,
hsa-miR-6757-5p, hsa-miR-6758-3p, hsa-miR-6758-5p, hsa-miR-6759-3p, hsa-miR-6759-5p, hsa-miR-676-3p, hsa-miR-676-5p, hsa-miR-6760-3p, hsa-miR-6760-5p, hsa-miR-6761-3p, hsa-miR-6761-5p, hsa-miR-6762-3p, hsa-miR-6762-5p, hsa-miR-6763-3p, hsa-miR-6763-5p, hsa-miR-6764-3p, hsa-miR-6764-5p, hsa-miR-6765-3p, hsa-miR-6765-5p, hsa-miR-6766-3p, hsa-miR-6766-5p, hsa-miR-6767-3p, hsa-miR-6767-5p, hsa-miR-6768-3p, hsa-miR-6768-5p,
hsa-miR-6769a-3p, hsa-miR-6769a-5p, hsa-miR-6769b-3p, hsa-miR-6769b-5p, hsa-miR-6770-3p, hsa-miR-6770-5p, hsa-miR-6771-3p, hsa-miR-6771-5p, hsa-miR-6772-3p, hsa-miR-6772-5p, hsa-miR-6773-3p, hsa-miR-6773-5p, hsa-miR-6774-3p, hsa-miR-6774-5p, hsa-miR-6775-3p, hsa-miR-6775-5p, hsa-miR-6776-3p, hsa-miR-6776-5p, hsa-miR-6777-3p, hsa-miR-6777-5p, hsa-miR-6778-3p, hsa-miR-6778-5p, hsa-miR-6779-3p, hsa-miR-6779-5p, hsa-miR-6780a-3p,
hsa-miR-6780a-5p, hsa-miR-6780b-3p, hsa-miR-6780b-5p, hsa-miR-6781-3p, hsa-miR-6781-5p, hsa-miR-6782-3p, hsa-miR-6782-5p, hsa-miR-6783-3p, hsa-miR-6783-5p, hsa-miR-6784-3p, hsa-miR-6784-5p, hsa-miR-6785-3p, hsa-miR-6785-5p, hsa-miR-6786-3p, hsa-miR-6786-5p, hsa-miR-6787-3p, hsa-miR-6787-5p, hsa-miR-6788-3p, hsa-miR-6788-5p, hsa-miR-6789-3p, hsa-miR-6789-5p, hsa-miR-6790-3p, hsa-miR-6790-5p, hsa-miR-6791-3p, hsa-miR-6791-5p,
hsa-miR-6792-3p, hsa-miR-6792-5p, hsa-miR-6793-3p, hsa-miR-6793-5p, hsa-miR-6794-3p, hsa-miR-6794-5p, hsa-miR-6795-3p, hsa-miR-6795-5p, hsa-miR-6796-3p, hsa-miR-6796-5p, hsa-miR-6797-3p, hsa-miR-6797-5p, hsa-miR-6798-3p, hsa-miR-6798-5p, hsa-miR-6799-3p, hsa-miR-6799-5p, hsa-miR-6800-3p, hsa-miR-6800-5p, hsa-miR-6801-3p, hsa-miR-6801-5p, hsa-miR-6802-3p, hsa-miR-6802-5p, hsa-miR-6803-3p, hsa-miR-6803-5p, hsa-miR-6804-3p,
hsa-miR-6804-5p, hsa-miR-6805-3p, hsa-miR-6805-5p, hsa-miR-6806-3p, hsa-miR-6806-5p, hsa-miR-6807-3p, hsa-miR-6807-5p, hsa-miR-6808-3p, hsa-miR-6808-5p, hsa-miR-6809-3p, hsa-miR-6809-5p, hsa-miR-6810-3p, hsa-miR-6810-5p, hsa-miR-6811-3p, hsa-miR-6811-5p, hsa-miR-6812-3p, hsa-miR-6812-5p, hsa-miR-6813-3p, hsa-miR-6813-5p, hsa-miR-6814-3p, hsa-miR-6814-5p, hsa-miR-6815-3p, hsa-miR-6815-5p, hsa-miR-6816-3p, hsa-miR-6816-5p,
hsa-miR-6817-3p, hsa-miR-6817-5p, hsa-miR-6818-3p, hsa-miR-6818-5p, hsa-miR-6819-3p, hsa-miR-6819-5p, hsa-miR-6820-3p, hsa-miR-6820-5p, hsa-miR-6821-3p, hsa-miR-6821-5p, hsa-miR-6822-3p, hsa-miR-6822-5p, hsa-miR-6823-3p, hsa-miR-6823-5p, hsa-miR-6824-3p, hsa-miR-6824-5p, hsa-miR-6825-3p, hsa-miR-6825-5p, hsa-miR-6826-3p, hsa-miR-6826-5p, hsa-miR-6827-3p, hsa-miR-6827-5p, hsa-miR-6828-3p, hsa-miR-6828-5p, hsa-miR-6829-3p,
hsa-miR-6829-5p, hsa-miR-6830-3p, hsa-miR-6830-5p, hsa-miR-6831-3p, hsa-miR-6831-5p, hsa-miR-6832-3p, hsa-miR-6832-5p, hsa-miR-6833-3p, hsa-miR-6833-5p, hsa-miR-6834-3p, hsa-miR-6834-5p, hsa-miR-6835-3p, hsa-miR-6835-5p, hsa-miR-6836-3p, hsa-miR-6836-5p, hsa-miR-6837-3p, hsa-miR-6837-5p, hsa-miR-6838-3p, hsa-miR-6838-5p, hsa-miR-6839-3p, hsa-miR-6839-5p, hsa-miR-6840-3p, hsa-miR-6840-5p, hsa-miR-6841-3p, hsa-miR-6841-5p,
hsa-miR-6842-3p, hsa-miR-6842-5p, hsa-miR-6843-3p, hsa-miR-6844, hsa-miR-6845-3p, hsa-miR-6845-5p, hsa-miR-6846-3p, hsa-miR-6846-5p, hsa-miR-6847-3p, hsa-miR-6847-5p, hsa-miR-6848-3p, hsa-miR-6848-5p, hsa-miR-6849-3p, hsa-miR-6849-5p, hsa-miR-6850-3p, hsa-miR-6850-5p, hsa-miR-6851-3p, hsa-miR-6851-5p, hsa-miR-6852-3p, hsa-miR-6852-5p, hsa-miR-6853-3p, hsa-miR-6853-5p, hsa-miR-6854-3p, hsa-miR-6854-5p, hsa-miR-6855-3p,
hsa-miR-6855-5p, hsa-miR-6856-3p, hsa-miR-6856-5p, hsa-miR-6857-3p, hsa-miR-6857-5p, hsa-miR-6858-3p, hsa-miR-6858-5p, hsa-miR-6859-3p, hsa-miR-6859-5p, hsa-miR-6860, hsa-miR-6861-3p, hsa-miR-6861-5p, hsa-miR-6862-3p, hsa-miR-6862-5p, hsa-miR-6863, hsa-miR-6864-3p, hsa-miR-6864-5p, hsa-miR-6865-3p, hsa-miR-6865-5p, hsa-miR-6866-3p, hsa-miR-6866-5p, hsa-miR-6867-3p, hsa-miR-6867-5p, hsa-miR-6868-3p, hsa-miR-6868-5p,
hsa-miR-6869-3p, hsa-miR-6869-5p, hsa-miR-6870-3p, hsa-miR-6870-5p, hsa-miR-6871-3p, hsa-miR-6871-5p, hsa-miR-6872-3p, hsa-miR-6872-5p, hsa-miR-6873-3p, hsa-miR-6873-5p, hsa-miR-6874-3p, hsa-miR-6874-5p, hsa-miR-6875-3p, hsa-miR-6875-5p, hsa-miR-6876-3p, hsa-miR-6876-5p, hsa-miR-6877-3p, hsa-miR-6877-5p, hsa-miR-6878-3p, hsa-miR-6878-5p, hsa-miR-6879-3p, hsa-miR-6879-5p, hsa-miR-6880-3p, hsa-miR-6880-5p, hsa-miR-6881-3p,
hsa-miR-6881-5p, hsa-miR-6882-3p, hsa-miR-6882-5p, hsa-miR-6883-3p, hsa-miR-6883-5p, hsa-miR-6884-3p, hsa-miR-6884-5p, hsa-miR-6885-3p, hsa-miR-6885-5p, hsa-miR-6886-3p, hsa-miR-6886-5p, hsa-miR-6887-3p, hsa-miR-6887-5p, hsa-miR-6888-3p, hsa-miR-6888-5p, hsa-miR-6889-3p, hsa-miR-6889-5p, hsa-miR-6890-3p, hsa-miR-6890-5p, hsa-miR-6891-3p, hsa-miR-6891-5p, hsa-miR-6892-3p, hsa-miR-6892-5p, hsa-miR-6893-3p, hsa-miR-6893-5p,
hsa-miR-6894-3p, hsa-miR-6894-5p, hsa-miR-6895-3p, hsa-miR-6895-5p, hsa-miR-7-1-3p, hsa-miR-7-2-3p, hsa-miR-7-5p, hsa-miR-708-3p, hsa-miR-708-5p, hsa-miR-7106-3p, hsa-miR-7106-5p, hsa-miR-7107-3p, hsa-miR-7107-5p, hsa-miR-7108-3p, hsa-miR-7108-5p, hsa-miR-7109-3p, hsa-miR-7109-5p, hsa-miR-711, hsa-miR-7110-3p, hsa-miR-7110-5p, hsa-miR-7111-3p, hsa-miR-7111-5p, hsa-miR-7112-3p, hsa-miR-7112-5p, hsa-miR-7113-3p,
hsa-miR-7113-5p, hsa-miR-7114-3p, hsa-miR-7114-5p, hsa-miR-7150, hsa-miR-7151-3p, hsa-miR-7151-5p, hsa-miR-7152-3p, hsa-miR-7152-5p, hsa-miR-7153-3p, hsa-miR-7153-5p, hsa-miR-7154-3p, hsa-miR-7154-5p, hsa-miR-7155-3p, hsa-miR-7155-5p, hsa-miR-7156-3p, hsa-miR-7156-5p, hsa-miR-7157-3p, hsa-miR-7157-5p, hsa-miR-7158-3p, hsa-miR-7158-5p, hsa-miR-7159-3p, hsa-miR-7159-5p, hsa-miR-7160-3p, hsa-miR-7160-5p, hsa-miR-7161-3p,
hsa-miR-7161-5p, hsa-miR-7162-3p, hsa-miR-7162-5p, hsa-miR-718, hsa-miR-744-3p, hsa-miR-744-5p, hsa-miR-7515, hsa-miR-758-3p, hsa-miR-758-5p, hsa-miR-759, hsa-miR-760, hsa-miR-761, hsa-miR-762, hsa-miR-764, hsa-miR-765, hsa-miR-766-3p, hsa-miR-766-5p, hsa-miR-767-3p, hsa-miR-767-5p, hsa-miR-769-3p, hsa-miR-769-5p, hsa-miR-770-5p, hsa-miR-7702, hsa-miR-7703, hsa-miR-7704,
hsa-miR-7705, hsa-miR-7706, hsa-miR-7843-3p, hsa-miR-7843-5p, hsa-miR-7844-5p, hsa-miR-7845-5p, hsa-miR-7846-3p, hsa-miR-7847-3p, hsa-miR-7848-3p, hsa-miR-7849-3p, hsa-miR-7850-5p, hsa-miR-7851-3p, hsa-miR-7852-3p, hsa-miR-7853-5p, hsa-miR-7854-3p, hsa-miR-7855-5p, hsa-miR-7856-5p, hsa-miR-7973, hsa-miR-7974, hsa-miR-7975, hsa-miR-7976, hsa-miR-7977, hsa-miR-7978, hsa-miR-802, hsa-miR-8052,
hsa-miR-8053, hsa-miR-8054, hsa-miR-8055, hsa-miR-8056, hsa-miR-8057, hsa-miR-8058, hsa-miR-8059, hsa-miR-8060, hsa-miR-8061, hsa-miR-8062, hsa-miR-8063, hsa-miR-8064, hsa-miR-8065, hsa-miR-8066, hsa-miR-8067, hsa-miR-8068, hsa-miR-8069, hsa-miR-8070, hsa-miR-8071, hsa-miR-8072, hsa-miR-8073, hsa-miR-8074, hsa-miR-8075, hsa-miR-8076, hsa-miR-8077,
hsa-miR-8078, hsa-miR-8079, hsa-miR-8080, hsa-miR-8081, hsa-miR-8082, hsa-miR-8083, hsa-miR-8084, hsa-miR-8085, hsa-miR-8086, hsa-miR-8087, hsa-miR-8088, hsa-miR-8089, hsa-miR-8485, hsa-miR-873-3p, hsa-miR-873-5p, hsa-miR-874-3p, hsa-miR-874-5p, hsa-miR-875-3p, hsa-miR-875-5p, hsa-miR-876-3p, hsa-miR-876-5p, hsa-miR-877-3p, hsa-miR-877-5p, hsa-miR-885-3p, hsa-miR-885-5p,
hsa-miR-887-3p, hsa-miR-887-5p, hsa-miR-888-3p, hsa-miR-888-5p, hsa-miR-889-3p, hsa-miR-889-5p, hsa-miR-890, hsa-miR-891a-3p, hsa-miR-891a-5p, hsa-miR-891b, hsa-miR-892a, hsa-miR-892b, hsa-miR-892c-3p, hsa-miR-892c-5p, hsa-miR-9-3p, hsa-miR-9-5p, hsa-miR-920, hsa-miR-921, hsa-miR-922, hsa-miR-924, hsa-miR-92a-1-5p, hsa-miR-92a-2-5p, hsa-miR-92a-3p, hsa-miR-92b-3p, hsa-miR-92b-5p,
hsa-miR-93-3p, hsa-miR-93-5p, hsa-miR-933, hsa-miR-934, hsa-miR-935, hsa-miR-936, hsa-miR-937-3p, hsa-miR-937-5p, hsa-miR-938, hsa-miR-939-3p, hsa-miR-939-5p, hsa-miR-940, hsa-miR-941, hsa-miR-942-3p, hsa-miR-942-5p, hsa-miR-943, hsa-miR-944, hsa-miR-95-3p, hsa-miR-95-5p, hsa-miR-9500, hsa-miR-96-3p, hsa-miR-96-5p, hsa-miR-98-3p, hsa-miR-98-5p, hsa-miR-99a-3p,
hsa-miR-99a-5p, hsa-miR-99b-3p, hsa-miR-99b-5p

microRNA set: nucleoplasm (GO:0005654)
